Set: PMC4219743-pone.0111637.s001.xlsx-D DiffQ0 05common-Elements Only In Let-7 Up
Species: Homo sapiens
Database: Enrichr library Rummagene signatures
Study: PMC4219743
Set type: gene sets mined from supplementary tables of open-access papers
Resource: https://rummagene.com/

Labelled up (1216):
MICU1, BTLA, RASD1, SLC2A8, GPD1L, PLCL2, CDH12, SNTB2, FAM3A, INF2, KCNMB3, IGSF1, BSN, GATA5, CCDC32, STAM, NUP62CL, PACS1, STAT6, PC, PCBD1, SIAH2, AFAP1, RRAGC, CLIC6,
LPGAT1, ARMCX3, GPRC5C, IRX2, CUX2, ZNF235, ARHGAP10, TBX3, JAK1, PRRG1, HLA-DRA, CCDC102A, HEATR5B, VGLL3, NOTCH1, RIPOR2, GPER1, CXADR, TRAPPC9, SH2B2, PSEN1, KIF13B, COL1A1, THBS1, TWSG1,
TSPO, IVNS1ABP, FAM43A, FBXO2, RNF122, JAG2, DBI, OSTM1, MEIS2, EEF1AKMT1, TAF2, QTMAN, CCDC167, CCDC92, MYH9, ADAMTSL2, STAT2, ZNF471, SACM1L, MIB2, UBTD1, FAM171A1, MAP6, MYBPC1, HELQ,
PEG10, AFTPH, PTPRK, ZNF664, NPAS1, TMEM59, NIPAL3, VHL, POGLUT3, BRD10, TNS1, CAPNS1, CFAP95, CDO1, CTSD, PWWP2B, DCAF6, SYNJ1, SEMA5B, OLFM1, CTDSP2, LGALSL, ANXA2, SIL1, HELZ2,
SPACA9, SLC36A4, ASXL2, SPSB2, BEND3, CPNE8, RHOQ, ZNF395, DIXDC1, CETN2, MATN2, CNTNAP2, RNGTT, ZFP36L2, ERCC5, SIPA1L2, LAMP2, MAP1A, GRN, CAPZA2, CES1P1, GMIP, CNTFR, CAMSAP1, MAPT,
CDKN1A, PROS1, CXCR4, NCKAP1, EEF1A2, WNK1, GABARAPL3, CST3, WNT8A, EVI5L, GALNT10, TCEAL3, PLCH2, OXR1, KIDINS220, EPHA4, HMCES, VWA5A, FBXO38, PSMC1, MSX1, MSL3, ZFP82, CREBZF, SKP1,
CNMD, GSPT2, CACUL1, CCNG1, CRYAB, CRABP1, PLXNA3, AHDC1, ACYP2, HOMER2, PRSS12, C1QTNF6, PPP1R3D, ADCK5, ZFX, RRAGB, TMEM50B, PLPPR3, MSRB2, CGGBP1, CKAP4, PHF2, FXR1, IDS, SESN1,
PEX2, FURIN, TRIM54, TOX2, MAGED1, LRRC57, TBX1, PRPF3, GFPT2, WTIP, WDR26, MACF1, VAMP7, MXRA7, MOCS2, DACH1, CYP27A1, ZNF800, STAT1, FGD6, DOCK11, STX1A, TTYH2, HS3ST3A1, SETD2,
PIGX, STT3A, ARPC4, SC5D, PLEKHA3, RSPRY1, RORA, WDFY2, NPDC1, CLCN7, NCS1, CXCL14, NBL1, TMED7, TEX14, GTF2I, USP9X, LFNG, SCYL2, PARVA, CRELD2, GALNS, TECPR1, ALB, SLCO3A1,
CREBRF, SGSM3, LRRTM4, NUMB, NPEPPS, ZNF112, NCOA3, OLFML2A, GLCE, DYNC1H1, PYGB, RGS2, CNTNAP4, BAZ2B, SRP14, CLIP1, PRRX2, RPS6KA4, NECTIN3, EIF2AK2, VWCE, B3GLCT, WDR45, DVL3, JMJD7-PLA2G4B,
FECH, PAN3, ITGB1, PITPNM1, TAF13, DENND5A, SDK2, SOS1, ESPN, STARD10, HSP90AA1, AKT2, S100A16, TMEM47, LMF2, IL11RA, NFATC1, FEM1C, ERC2, PIK3R2, DR1, UBE2Q2, NECTIN2, ZNF189, CMTR2,
UHMK1, PCMTD2, ADGRL2, NEDD4L, AMACR, VAT1, KIAA0319L, SAMD14, MAGED2, URI1, NRXN1, MDK, BCLAF1, ERLEC1, PLA2G4B, CHM, VPS13C, BIRC2, FILIP1L, STAU2, MPP1, COL6A2, SNAP25, PROM1, ENTREP1,
BBX, ATP2C1, SLC12A3, SHISA2, TPR, PSMA1, FXYD6, LGALS3BP, ETFRF1, LSAMP, CACNA1H, DCBLD1, BMI1, TFAM, TBX15, HSPB1, ZFAND5, TCIRG1, RADX, PDE3A, CPNE3, RO60, NFKB1, PRDM10, REV3L,
PFN2, UBR1, DLL1, CDS2, TOB1, RAB22A, TYSND1, SERINC3, TMEM64, CAV1, ABTB1, GNAI2, CILP, PAPSS2, TRAF5, CCNDBP1, ATM, MAP4K2, TRIM2, TMEM91, ADGRG2, LRRC37A, ADD3, IGSF3, BGN,
FOSB, LRRC75B, TMEM131L, ABHD12, SSH3, FAM184A, METRNL, SLC25A34, TXNDC16, SCARB2, RASAL2, ANKRD13C, TMEM14A, CYB561, PITHD1, KLHL17, HMG20B, FBXO6, SPG11, UBL3, HTRA1, SOX11, LAMB2, ISY1, CPS1,
USF2, HACD1, LRRC37A3, ANKRD12, PIEZO1, CSRNP3, TNK2, PANX2, SAMD5, TM9SF1, OAT, CELSR2, CERK, RIPOR1, SUSD1, ASB6, PON2, TBC1D2B, NUDT11, DYRK1A, SCOC, TDRD7, MTMR3, TCF4, EFR3A,
SSR1, CUEDC1, MTX3, TMTC2, DYNLL2, KYAT3, PUM1, ALDH9A1, GPR37, PSMD12, DCLRE1C, EFEMP2, ADAM15, NUAK2, RRBP1, MPPE1, HAGHL, CHKA, DENND1B, EDARADD, ESYT2, GSTA3, TRIM9, PURB, MEF2C,
TNFRSF1A, LRAT, RFNG, COL6A1, TCEA1, PPP1R1B, FUT8, MCC, RAB9B, LRRC1, CLIP3, AMDHD2, FBXL2, GABARAPL1, COMMD3-BMI1, UBE2G1, CD36, SNAPC1, RWDD2A, TAX1BP1, SMIM14, MAF, FAM20A, CNOT6L, KRT8,
ZBTB10, PHYKPL, ISY1-RAB43, NACC2, UBE2J1, TMEM132D, LITAF, MARF1, SMG1, TRPV1, SLC6A8, DLGAP4, SPP1, FOXA1, P3H1, AKT1, SYN3, TMX1, FRAS1, ALDH7A1, DNAJB9, CPT1B, GSTA2, WDR81, DNAJB2,
B4GALNT4, PRP4K, NOD1, MT1X, PARP16, ATP7A, PDZRN3, DOCK9, CDK14, PRCP, CAVIN4, TCFL5, SPIRE2, TMF1, USP13, REEP3, CDK5RAP3, ADAR, GATA2, TLE5, CD247, DAPK1, SLC9A6, EID1, CEL,
RET, CBLB, PPARG, DENND5B, PPP2R5D, DUSP22, KLHL22, WBP1L, CTNNA1, INSM1, RNF146, KATNA1, ID3, INPPL1, HEY1, CA2, DDIT4L, PALM, MTMR12, VPS41, CMTM8, KIF5B, HES6, GOLIM4, USP34,
UNC5D, CEP63, KIFC2, GPX4, ACER3, SLC38A10, GBA1, KLRB1, CCPG1, MPHOSPH8, FAF2, SNTG2, TPRG1L, ABCD1, NIBAN2, CDC42EP4, JAK2, SPAG9, SEC61A2, RASL12, JUND, LMO3, FNDC4, GSTK1, TMEM62,
TCEAL5, CMIP, SCPEP1, SERTAD4, MYT1, PLXDC2, DRG1, GK5, PTGDS, LRP11, PCOLCE2, KANK3, SLC44A1, DUSP18, CBFB, WSB1, PID1, TNFRSF19, STXBP3, KLC1, PAIP2, RNF144A, MTURN, MAP2K1, NKTR,
IL13RA2, PITX1, NLGN1, KPNA6, CNTN1, KISS1R, FBXW7, VMP1, PCSK6, CHIC2, LRRC4C, MAPRE2, FAM20C, TRO, CLN5, SLC39A9, GNB1, LPAR6, PNMT, NKX2-2, ANXA2P2, ITGB4, FCSK, ZNF106, PCDH17,
SUSD6, ZDHHC17, CAMK1, GSTA1, UNC45A, GAP43, PDIK1L, ST3GAL5, BHLHE22, MBD1, MYL1, TESK2, SNX25, NFIX, PCDH7, TSHZ2, GLO1, SLC47A2, SIX5, RETSAT, SEMA3E, PDGFC, SNAI2, PSD3, ELAVL2,
ERCC2, TTC3, INHBB, FBXO34, APBB2, CX3CL1, RBBP5, VWA1, NPR2, CRABP2, PRMT9, GAS6, LDB2, SBF2, SLIT1, KRAS, CPXM1, F3, NQO1, SOCS4, GSE1, LHX2, PDE4D, SERPINE2, CDK6,
GNG12, DMXL2, CES1, CNN3, IP6K1, STK38, BNIPL, MBNL1, SLC29A3, TFDP2, AMBN, SELENOM, CTSL, TLN1, OPTN, NPHP4, PHACTR2, AXIN2, AGPAT3, SPSB1, ITGAV, ANXA1, SORD, MYPOP, ANKRD50,
PDZD8, ADARB1, UBE2H, BIK, EPM2AIP1, FAM89A, RUNX3, LANCL1, CD83, CUZD1, SRGAP1, CASP6, FNBP4, MKRN2, MARCKS, AQP11, ZNF24, PRICKLE1, TACC1, DEGS1, NPTX1, MAP4K3, LRRC2, CRYAA, MAL,
HECTD1, ZNF217, HMOX1, FGFR3, ANKRD17, EVA1A, S100A13, DHX32, GRAMD2B, LTB4R, CD82, SCUBE2, RTN1, PYGL, COL11A1, GMFB, ZNF880, RBPJ, FTL, CSPG5, DPP6, SH3GLB1, SNTA1, UBXN4, WRN,
RAB3B, MXD4, SYNM, GPR162, ARB2A, FIBCD1, PNPLA7, FNBP1L, CSNK1D, JPH1, RENBP, TPP1, SPATS2, GSTM2, RGCC, SQSTM1, UBR3, ADGRG1, VPS4B, DLL3, FXYD6P3, FAM234A, ADCY6, LPP, FRYL,
FBXL5, TUBB3, DNAJA1, FZD4, ZNF503, NHERF1, CD44, LYG1, BHLHE40, CBLN1, SPATA6, RAPGEF6, CDH23, MRAS, KTI12, CYTH1, SLC6A3, FBXO10, CTTN, ROR1, TRIM13, YPEL2, COL5A1, COL5A2, CTSV,
LMBRD1, CYTH3, RARS2, DIPK2A, MAFB, HSPA1B, SAT1, COPB2, RALGDS, UBXN6, RAB11FIP2, PAMR1, ZNF319, APOOL, SMAD5, ADD1, PGM5, ZC3H12B, SMN1, TRIM8, ATP11C, DRAM2, PABPC5, TJP2, PPP1R21,
NNT, TRIL, LARGE1, CYP26B1, POPDC1, DLK1, LRRC37A2, ABR, ABHD4, SCN1B, SDCBP, CREB3L2, ZC3H14, CDC42, POFUT2, VEZF1, SLC4A7, SLC46A3, AK3, DYNC1I1, SPIRE1, ABCA1, STK35, KIAA0513, AGA,
ZSCAN18, CYBA, SEL1L3, CERS6, SELENON, PHTF1, MYO10, EPDR1, ZNF654, IRAK4, KIT, UAP1L1, SAMD11, STK3, DSTYK, TSPAN4, NCALD, TAC3, IFNGR1, FOXC1, GNRH1, ITM2C, SYNE2, PKD2, HERC4,
TM7SF2, NOTUM, BAG3, WDR19, CLK4, CAPRIN2, TLK2, AIG1, AGL, ZBTB46, ENPP1, IGSF11, RIPK1, APOE, COBLL1, SLC47A1, ZNF608, CTIF, VGLL4, AR, COBL, TAPBP, MME, TCEA2, KCNG3,
GPC1, RPS6KA5, TMED7-TICAM2, TIAM1, UBXN11, PPHLN1, CSGALNACT1, BRF1, REEP1, BCAP29, SNORC, NPTN, ADM, SHTN1, CRYL1, HSP90AA4P, PLAC8, TOP2B, DHRS3, FBXO3, BBS2, AGPAT2, HS1BP3, PRODH, ACOT11,
VASN, SSH2, RSBN1, AMER2, GAD1, CAPN3, SMTNL2, EFNA1, CRYGS, LRRC37B, ANKRD13A, DAPL1, CCNE2, LAMA5, ENTPD4, PLEKHH3, TRIM23, RASGRP2, TRIM33, GPR137B, CAMK2D, MOV10, LRRN1, SCARB1, SHANK3,
OSCP1, RASSF2, ALS2, TUBG2, SOX18, TTC19, CRYBA2, SPRTN, CD151, PCDH10, NUDT10, ELN, PARD6G, SORBS1, KIF1A, TMED10, CYFIP1, P3H4, CACNA2D2, FIG4, MYO9A, SLC5A12, KLF15, ZDHHC14, TRAPPC12,
ILRUN, COL9A2, TSHZ1, NTRK2, MYOF, LOX, RUNX1T1, VPS54, CGN, PFKL, STK11IP, SMARCA5, AATF, PYCARD, CHRNA1, CDC14C, SUGT1, TAGLN, ATP9A, ABHD5, CHST3, MVB12B, NDN, ECHDC2, ZYG11B,
PNKD, CPQ, FCGRT, RC3H2, SMC4, GCLM, RAB15, NUP160, IDE, IGSF21, IKBIP, SMN2, PAQR4, CCND3, PITPNC1, SRSF5, NKX2-5, ITGB5, TBC1D23, LPIN1, QPRT, TMLHE, CFAP410, DSE, PCSK1N,
SLC66A3, ARL4A, RHBDD2, NMNAT2, ENTPD6, LHX1, G6PD, SPTSSA, COL4A6, HNRNPH2, CHPF, EEF1AKMT3, OCA2, CABLES1, DOCK3, ACTR2, VWF, FOXJ3, CSNK1G3, SLCO1A2, PODXL, MKX, ABHD17B, NXPE3, POPDC3,
SHB, PRDX5, FBXO33, SLC49A4, FRZB, DIAPH2, DDAH1, EN1, CRIP1, MAP3K11, SLC67A1, NRBP2, SGSM2, TM7SF3, LHFPL6, EFHD2, ARHGEF4, CFD, TOR1AIP1, ASCL1, SEMA3A, SFXN5, PPP2R1A, L3MBTL1, EAF2,
CASZ1, PHF20L1, WIPI1, GSTA5, PLEC, LMNA, SELENOV, OLIG3, GLCCI1, PDIA5, ITPR1, RAB8B, DERA, GADD45A, CKB, MICAL1, VDAC3, PTPRA, DRAXIN, MAP2K5, NTNG1, SLC27A1, SLC4A2, ATG2A, ZDHHC11B,
CAPRIN1, JUP, TUFT1, APP, CD2BP2, CAVIN3, ZBTB20, PIK3R1, BTBD7, SLC16A5, SUSD2, EHHADH, CCDC50, GYPC, EXTL3, HSPA12A, ZNF385B, INTS6, EXT1, TBC1D32, FOLR1, PRICKLE2, RMND5A, CLASP2, METRN,
PPP2R2C, PLPP3, MT2A, DKK3, MTM1, CEPT1, GRINA, RBL2, ADGRV1, STK39, NKD2, YWHAZ, KIF21A, OGFOD3, KCTD13, WLS, EMC1, FLRT2, LLPH, RXRA, REST, CYP1B1, SCAMP1, FGF13, RAP1GAP,
SUMF1, RFTN2, MAGI3, SPHK1, BIRC7, ZZZ3, PIK3C2A, SPON1, PIAS2, TTC14, AMMECR1, ASPA, C1S, PROC, SMOC2, ARHGAP24, ABHD8, RNF19B, VPS8, SPPL2A, RND3, MICOS10-NBL1, ELAPOR2, DEPTOR, PRNP,
CPXM2, NCAM1, SLC35E4, PARP11, SLC15A2, PRR16, PRSS53, ZBTB41, PLPP1, ZDHHC11, UPF3B, ABCC2, MMP24, ITGA10, CSNK1G1, FHL5, NANOS1, BTG1, PMM1, NOTCH3, MYCBP2, HSPH1, DYNC1I2, CHD5, RAP2A,
LAP3, RCBTB2, PTCHD1, DCLK2, PIP4K2A, EYA1, CMKLR2, BORCS7, CORO2B, PTPRM, ARX, ENPP4, GOLM2, IDUA, TIPARP, RCOR3, PCF11, TOM1L1, RAB3IL1, ABHD16A, LACTB, FEZ2, TCN2, ITPR2, PPM1M,
NLGN2, AMFR, BCL3, DCTN5, CLPX, CAB39, RREB1, NCOA4, RNF217, PHYH, NFE2L2, CDC14B, DCP2, PRPSAP1, BMP7, NGEF
